intramanchette transport (GO:1990953)
Mus musculus, miEAA, GO Annotations indirect mature

microRNAs (1):
- mmu-miR-124-3p
